Organism: Rattus norvegicus
Source: TFLink, small- and large-scale evidence

Targets (1):
Klf5

Transcription factor: Runx2 (RUNX family transcription factor 2)
